Organism: Homo sapiens
Source: Enrichr library Rare Diseases AutoRIF Gene Lists
Set type: genes associated with a disease
Resource: https://amp.pharm.mssm.edu/geneshot/

Genes (25):
ASXL1, BLK, CD96, CHD7, DMC1, EED, EZH2, GAL, HNRNPCL1, LANCL2, NANOG, PDE11A, PLS3, POU5F1, PRC1, SOX2, SRL, SUZ12, SYCP1, TCF3, THAP11, TOX, TRIM28, ZFX, ZNF816

Gene set: C-like syndrome
